# roof plate rhombomere 3

Organism: Danio rerio
Source: Alliance of Genome Resources curated wild-type expression
Aspect: zebrafish anatomy

Roof plate that is part of rhombomere 3.

Genes expressed here (1):
- wnt1 (wingless-type MMTV integration site family, member 1): (Segmentation:14-19 somites, RNA in situ) PMID:15659486; (Pharyngula:Prim-5, RNA in situ) PMID:15659486

Identifier: ZFA:0000950
Parent terms: is a anatomical entity; is a portion of tissue; part of rhombomere 3; part of roof plate rhombomere region
